Organism: Homo sapiens
Source: Gene Ontology annotations
Aspect: molecular function
Evidence codes: IBA biological aspect of ancestor; IDA direct assay; IEA electronic annotation

Genes annotated directly (6):
- CLEC18A (C-type lectin domain family 18 member A): enables, IDA PMID:26170455; IBA
- CLEC18B (C-type lectin domain family 18 member B): enables, IBA
- CLEC18C (C-type lectin domain family 18 member C): enables, IDA PMID:26170455; IBA
- HLA-DRA (major histocompatibility complex, class II, DR alpha): enables, IDA PMID:21502329
- HLA-DRB1 (major histocompatibility complex, class II, DR beta 1): enables, IDA PMID:21502329
- STBD1 (starch binding domain 1): enables, IDA PMID:24837458

Genes annotated directly: enables, IEA (8):
ENDOU, EPM2A, ENPP1, CLEC4G, AGL, ENPP2, PRG4, VTN

Further genes annotated to more specific terms (13):
- CLEC7A (C-type lectin domain containing 7A)
- FCN2 (ficolin 2)
- GPCPD1 (glycerophosphocholine phosphodiesterase 1)
- PPP1R3A (protein phosphatase 1 regulatory subunit 3A)
- PPP1R3B (protein phosphatase 1 regulatory subunit 3B)
- PPP1R3C (protein phosphatase 1 regulatory subunit 3C)
- PPP1R3D (protein phosphatase 1 regulatory subunit 3D)
- PPP1R3E (protein phosphatase 1 regulatory subunit 3E)
- PPP1R3F (protein phosphatase 1 regulatory subunit 3F)
- PPP1R3G (protein phosphatase 1 regulatory subunit 3G)
- PTX3 (pentraxin 3)
- REG4 (regenerating family member 4)
- SFTPD (surfactant protein D)

GO term: polysaccharide binding
Binding to a polysaccharide, a polymer of many (typically more than 10) monosaccharide residues linked glycosidically.
Identifier: GO:0030247
Parent terms: is a carbohydrate binding
Child terms with annotated genes: (1->3)-beta-D-glucan binding (2); heteropolysaccharide binding (1); mannan binding (2); glycogen binding (9); starch binding (3)
